Organism: Mus musculus
Source: miEAA, miRTarBase mature

microRNAs (1):
- mmu-miR-19b-3p

microRNA set: Atraid
